# plasma membrane to endosome transport

Organism: Homo sapiens
Source: Harmonizome dataset GO Biological Process Annotations 2015
Set type: biological process

Transport of a vesicle from the plasma membrane to the endosome. (Gene Ontology, GO_0048227)

Genes (8):
- COMMD1 (copper metabolism domain containing 1)
- RAB11A (RAB11A, member RAS oncogene family)
- RAB35 (RAB35, member RAS oncogene family)
- RAB5B (RAB5B, member RAS oncogene family)
- RAB5C (RAB5C, member RAS oncogene family)
- SGSM3 (small G protein signaling modulator 3)
- SORT1 (sortilin 1)
- USP6NL (USP6 N-terminal like)

Link: http://amigo.geneontology.org/amigo/term/GO:0048227
